nicotinamide riboside hydrolase activity
Schizosaccharomyces pombe, Gene Ontology annotations

Catalysis of the reaction: nicotinamide riboside + H2O = nicotinamide + D-ribose.

Identifier: GO:0070635
Synonyms: N-ribosylnicotinamide hydrolase activity; nicotinamide ribonucleoside hydrolase activity
Parent terms: is a hydrolase activity, hydrolyzing N-glycosyl compounds
Aspect: molecular function
Evidence codes: ISO sequence orthology

Genes annotated directly (3):
- urh1 (uridine ribohydrolase): enables, ISO
- SPOM_SPAC1805.16C (purine nucleoside phosphorylase): enables, ISO
- urh2 (uridine ribohydrolase): enables, ISO
